Organism: Mus musculus
Source: MSigDB 2026.2.Mm, GO biological process

Members (33):
- Dhodh (dihydroorotate dehydrogenase)
- Prps1 (phosphoribosyl pyrophosphate synthetase 1)
- Adk (adenosine kinase)
- Prps1l3 (phosphoribosyl pyrophosphate synthetase 1-like 3)
- Aprt (adenine phosphoribosyl transferase)
- Mapk1 (mitogen-activated protein kinase 1)
- Ctps2 (cytidine 5'-triphosphate synthase 2)
- Gart (phosphoribosylglycinamide formyltransferase)
- Kdm1a (lysine (K)-specific demethylase 1A)
- Tet2 (tet methylcytosine dioxygenase 2)
- Cmpk1 (cytidine/uridine monophosphate kinase 1)
- Dpys (dihydropyrimidinase)
- Ada (adenosine deaminase)
- Urah (urate (5-hydroxyiso-) hydrolase)
- Tymp (thymidine phosphorylase)
- Aldh6a1 (aldehyde dehydrogenase family 6, subfamily A1)
- Urad (ureidoimidazoline (2-oxo-4-hydroxy-4-carboxy-5) decarboxylase)
- Hprt1 (hypoxanthine phosphoribosyltransferase 1)
- Paics (phosphoribosylaminoimidazole carboxylase, phosphoribosylaminoribosylaminoimidazole, succinocarboxamide synthetase)
- Mtor (mechanistic target of rapamycin kinase)
- Ppat (phosphoribosyl pyrophosphate amidotransferase)
- Dpyd (dihydropyrimidine dehydrogenase)
- Cps1 (carbamoyl-phosphate synthetase 1)
- Xdh (xanthine dehydrogenase)
- Ctps1 (cytidine 5'-triphosphate synthase 1)
- Gda (guanine deaminase)
- Umps (uridine monophosphate synthetase)
- Tyms (thymidylate synthase)
- Acp3 (acid phosphatase 3)
- Shmt1 (serine hydroxymethyltransferase 1 (soluble))
- Ttr (transthyretin)
- Cad (carbamoyl-phosphate synthetase 2, aspartate transcarbamylase, and dihydroorotase)
- Uox (urate oxidase)

Gene list: GOBP_NUCLEOBASE_METABOLIC_PROCESS
nucleobase metabolic process
Exact source: GO:0009112
